Organism: Homo sapiens
Source: Enrichr library Rummagene signatures
Set type: gene sets mined from supplementary tables of open-access papers
Resource: https://rummagene.com/

Labelled up (616):
STX11 CAST UBXN2A CASP8 ATF3 SNX2 MYCBP2 TRIM14 CRLF3 WARS1 CCRL2 DENND5A IRF9 TOR1AIP1 MORC3 MED25 DCP2 RABGAP1L ATP13A2 CITED2 C1GALT1 STAT1 NUDCD1 OAS2 SAMHD1
YEATS2 DENND1B CASP4 STX17 DENND3 CNP STARD5 SQOR BRCA2 RHOU SIDT2 BSCL2 NSD3 USP25 RSAD2 SMCHD1 PRKCD INTS6L LY6E TENT2 NEDD1 TRIM21 TAP1 GCC2 CUL1
KLF6 LGALS9B XAF1 PSMB8 DCLRE1C BMPR2 UBA6 TRAFD1 TNK2 IFIT3 CUL4B RBCK1 EFR3A RASA3 LRBA UTRN IFIH1 IFITM3 HPSE GBP2 LRSAM1 CCL3 RUSC1 ITPRIPL2 CAMK2D
HBP1 IL1RN SNX6 FBXO6 UBE2Z CASP3 ARHGAP25 RTP4 IFIT1 DNAJB4 XRN1 PGAP1 NCOA1 FAM111A RRAGC PHF11 HELB NLRP3 KIF13B ARHGAP27 STK3 IL15RA SIGLEC1 VPS54 LGALS9C
CSRNP2 PSME2 STK4 BBX SETX RAB8B LGALS3BP EIF4E3 SELL GTPBP2 CCDC6 PTK2B CD164 ABCC1 NAPA SLC41A2 N4BP2L1 RBBP6 DDX3X FPR3 ZFYVE26 NHLRC3 IFITM1 VRK2 TMEM123
CHIC1 NMI DRAM1 PDE4B ITGB7 ANKFY1 DCP1A SCAPER AGRN ZNFX1 TNF GCA NCOA2 CD163 SYNJ1 C2CD2L MYD88 SAT1 SLC31A2 PNPT1 IFIT2 KLF13 CD86 MCL1 BET1
USP18 PKN2 CIRSR ERP44 ZBP1 USP28 IRF1 VAV3 ADAP2 WSB1 ABTB2 FUT4 PSME1 GPR82 CCNJ USP15 RERE ABI1 N4BP1 SPATS2L NXF1 RPS6KC1 SLC44A2 SLC15A4 OPTN
ENTPD5 FBXO7 CISD2 LGALS9 TLNRD1 TMEM126B NAMPT ANKIB1 SRGN RSBN1L ARHGAP12 UNC93B1 COASY IL1RAP FGL2 CCL2 FEM1C SCARB2 USP33 ATP6V1H RBM43 XIAP RGS1 HIVEP2 DOCK5
MAP3K8 TOPORS CYBB UBE2L6 TBK1 H3-3A CFLAR XRN2 EXOC6 CTSO ABRAXAS1 SERPINB9 APPL1 DEK TXNIP BARD1 MFN1 TMEM51 INPP5D LRRCC1 EXTL3 LIMD1 YME1L1 GPD2 B4GALT5
SGPP1 FNDC3A MUC1 DTX3L GBP1 RFC3 CD83 B3GNT2 DNAJA1 OTUD4 TMEM62 RNF19A TENT5A CCL3L3 PRKCE ACOT9 IFIT1B SETDB2 PSMB9 FAABTP PATL1 CHML PARP11 SPHK1 GCNT1
USP42 AIDA MIER3 CASP7 FLI1 LGALS8 CTSS GIMAP8 HK2 CMPK2 HACD4 PCMTD1 MIA3 CD69 TNFSF8 LY96 TXNDC16 SPTLC2 SMARCA5 MARCKS H3-5 TENT4B NCEH1 SGMS1 BIRC8
ARHGEF3 CDC73 DOCK8 KARS1 PRKY RELL1 TRIP4 PSMA4 GBP3 SOS1 PHACTR2 TANK GCH1 MSL3 TSPAN14 NRIP1 ATP6V1D RTF1 OGFR ADPRS OLFML3 ZCCHC2 FYTTD1 RIGI MBD5
RAB3GAP1 DAXX USP41P CALHM6 FPR2 PLEKHA2 IL4I1 SH3BP2 PSMA3 ADCY7 RASGEF1B CCL5 CCNYL1 DECR1 IRF7 DUSP5 CKAP4 PGAP2 GNA13 RHBDF2 RAB12 TLK2 TMEM219 HEG1 PFKFB3
CAMKK2 SMG7 WIPF1 STAT3 STOM GPR141 RRBP1 KYNU RAB29 ARL6IP6 FCHSD2 SGCB CASP1 P2RY14 SAV1 NCOA7 CSF1 IRF2 ANXA1 MLLT3 PLEKHO1 SIAE ZC3HAV1 TICAM1 LCP2
PARP12 AKNA UVRAG SLC25A24 RNF34 HSH2D NOD1 SRGAP2 PTGER2 SLC7A7 SLC71A1 TMEM184B DMXL1 LYSMD2 SLC25A22 SFT2D2 VEZF1 KAT2B CPEB2 DHX58 HERPUD2 MTM1 SUB1 SOCS1 ARL5B
CYLD RNF114 PARP4 CCL18 OAS3 FAM168A GPR171 TLR3 FNBP4 P2RY13 CMKLR1 DCK NIBAN1 SLFN5 IFI35 NOTCH2 LIPA TMX1 JADE2 PMAIP1 PHYH ST3GAL5 CCNYL2 CSRNP1 ADAM17
IFI44 AGPAT3 CDC25B GNB4 RICTOR TIA1 ENDOD1 SAMSN1 PLAC8 NBN DOCK7 KBTBD2 MAX CD47 ASCC3 TNFSF13B AZI2 DPY19L1 ITM2B GTF2B PTPA EPSTI1 PML SRBD1 TRIM56
FGD2 FBXO39 LPIN2 CXCL16 MPP1 TINF2 BLZF1 WDFY1 TGFB1 TAF1B B2M PHACTR4 CCNL1 TIPARP GLUL PARP14 RIPK3 TLE4 SAMD9L CAPZA2 TMEM63A EIF2AK2 GSTO1 PARP8 EXOSC9
LPAR6 BAG1 TRA2A STAP1 STK24 NT5C2 LNPEP PTPRA RAB24 LAP3 CCL3L1 CAPN2 NFE2L3 BST2 SIGLEC24P IQGAP2 TRPC4AP KPNB1 ATXN7L1 BAZ2A CCNYL3 C3AR1 JAK2 CCR1 PRKX
DERL1 MBNL1 GRAMD1B SLC8A1 FOXN2 ISG15 AFF1 KIF23 PCGF5 BAZ1A CLIC4 DPP4 RIPK1 BLOC1S3 SEMA4D STAT2 ETV6 GBP5 UBE2E1 PDK3 MNDA PIGB GADD45B PRKD2 AIM2
RAB43 SSB CD68 ECE1 FAS ISOC1 SIPA1L2 ARHGAP15 DAPP1 GLRX RASSF3 LMNB1 RNF213 LARP1 ELF1 GSDMD STARD3 RABGGTA TMCC3 RNF149 ACSL1 SLC25A28 TRIM25 POLA2 IFITM2
ANTXR2 MEF2A TLE3 RANBP2 MIER1 TTC39B TOR1AIP2 MVP MTMR1 IL15 EHD4 GCLC CXCL9 GPR155 VCAN GTPBP1 SLC23A2 NOD2 MCOLN2 HIRA VCPIP1 BLVRA PYHIN1 TRIM26 MLKL
CASP5 ZFP36 PPA1 STAMBPL1 QSER1 PGD MYOF CHMP5 TAPBP C1GALT1C1 MGAT4A PPM1K TOR3A LYN MX1 PIK3AP1 RNF19B NME7 RASGRP3 FMR1 IKBKE GPBP1 CYTIP TDRD7 NAGK
NINJ1 NUB1 UBP1 ADAR CD274 MX2 SIGLECL1 ELMO2 ATP13A1 ADM DIPK1A PARP9 UBE2S ARL5A GRAMD2B TMBIM1 SASS6 ITPR1 CD2AP ABCD1 SAP18 RNF144B FYB1 ZUP1 NLRC5
NADK MITD1 ARHGAP17 PLSCR1 NSUN3 NLK CD38 RIPK2 LYST GRK5 ITGAL AKAP7 SLAMF7 RALB LUZP1 USPL1

Gene list: PMC7196896-mmc4.xlsx-Sheet1-Table S4 Presence Of Up-Regulated ISGs In SRAS-CoV-2 And Other Virus Infections
Study: PMC7196896
